Organism: Mus musculus
Source: RegNetwork

Targets (1):
Cdk9

Regulator: Nfe2l1 (nuclear factor, erythroid derived 2,-like 1)
